Organism: Homo sapiens
Source: Harmonizome dataset GeneSigDB Published Gene Signatures
Set type: PubMedID
Association: gene-PubMedID associations by PubMedID of publication reporting gene signature
Measurement: association by data aggregation

Genes (25):
- AXL (AXL receptor tyrosine kinase)
- BRCA1 (BRCA1 DNA repair associated)
- CCNE2 (cyclin E2)
- CDKN1A (cyclin dependent kinase inhibitor 1A)
- CDKN2D (cyclin dependent kinase inhibitor 2D)
- CHEK1 (checkpoint kinase 1)
- CRYM (crystallin mu)
- DDIT3 (DNA damage inducible transcript 3)
- DUSP13B (dual specificity phosphatase 13B)
- EGFR (epidermal growth factor receptor)
- GADD45A (growth arrest and DNA damage inducible alpha)
- GPC1 (glypican 1)
- IGFBP2 (insulin like growth factor binding protein 2)
- JAK1 (Janus kinase 1)
- JUN (Jun proto-oncogene, AP-1 transcription factor subunit)
- MDM2 (MDM2 proto-oncogene)
- MRE11 (MRE11 double strand break repair nuclease)
- PARVA (parvin alpha)
- PCNA (proliferating cell nuclear antigen)
- PRKCA (protein kinase C alpha)
- RAD51 (RAD51 recombinase)
- RB1 (RB transcriptional corepressor 1)
- SHC1 (SHC adaptor protein 1)
- SMAD2 (SMAD family member 2)
- TGFB3 (transforming growth factor beta 3)

Set: 19190334-Table2
Study: PMID:19190334
Link: http://genesigdb.org/genesigdb/signaturedetail.jsp?signatureId=19190334-Table2
